cell part morphogenesis
Homo sapiens, Harmonizome dataset GO Biological Process Annotations 2015

The process in which the anatomical structures of a cell part are generated and organized. (Gene Ontology, GO_0032990)

Link: http://amigo.geneontology.org/amigo/term/GO:0032990
Set type: biological process

Genes (243):
ABI1, ABL2, ACTR3, ADCY1, ADGRB1, AFG3L2, AHI1, ALS2, AMIGO1, ANK3, APBB1, APC, APP, ARHGEF28, ARL3, ASAP1, ATG7, ATL1, ATP7A, ATP8A2, ATXN2, AVIL, B9D1, BAIAP2, BAX,
BBS2, BBS4, BBS7, BCL2, BCL2L1, BDNF, BHLHE22, BMP7, BRSK1, BRSK2, BTBD3, CACNA1A, CACNA1F, CC2D2A, CCK, CCKAR, CDH11, CDK5, CELSR2, CEP290, CERT1, CFAP20, CFAP221, CFAP410, CHRNB2,
CNP, CNTN4, CNTNAP1, COQ7, CTNNA2, CTTN, DAB2IP, DACT1, DBNL, DCC, DCDC2, DCLK1, DCX, DICER1, DLG4, DNAAF1, DNM1L, DNM2, DOCK7, DRD2, DSCAM, DSCAML1, DTNBP1, DVL1, DYNLT1,
EPB41L3, EPHA4, EPHB1, EPHB2, EPHB3, FARP1, FBXO45, FGFR2, FGFR3, FIS1, FLOT1, FOXJ1, FYN, GALNT11, GAS7, GFY, GJA1, GLI2, GPM6A, GSN, HPRT1, IFT122, IFT43, IFT52, IFT88,
IGF1R, ILK, IQUB, ISL1, ITGB1, KIAA0586, KIDINS220, KIF3A, KIRREL3, KLF7, KLK8, LLGL1, LRP4, LRRK2, MACIR, MAP1S, MAP2, MAP6, MAP6D1, MAPK8IP2, MEF2A, MFF, MINK1, MKKS, MKS1,
MTM1, MYCBP2, MYH14, MYO9B, NDEL1, NDUFS6, NECTIN2, NEFH, NEFL, NES, NFIB, NGF, NKX2-8, NOTCH1, NOTO, NPHP3, NPTX1, NR2E1, NR4A2, NRCAM, NRP1, NTF3, NTF4, NTNG1, NTNG2,
NTRK1, NUBPL, NUMBL, NYAP1, NYAP2, OFD1, OPA3, PACSIN1, PACSIN2, PAFAH1B1, PAK1, PAK3, PANK2, PARD3, PARD6B, PARVA, PAX2, PHOX2B, PICALM, PID1, PLA2G3, PLPPR4, PLXNA4, PLXNB1, PNPT1,
POLDIP2, POU4F1, PRDM8, PREX2, PTEN, PTK2, PTPN23, PTPRZ1, RAB10, RAB3A, RAB8A, RAC1, RBFOX2, RO60, ROCK2, RTN4R, S100A6, S100B, SDC2, SEMA3A, SEPTIN7, SHANK1, SHANK3, SLC11A2, SLC9A6,
SLIRP, SLITRK1, SLITRK2, SLITRK3, SLITRK4, SLITRK5, SLITRK6, SNX1, SNX2, SPAST, SPTBN4, SRGAP2, SSBP1, STIL, STK11, STMN1, SUPV3L1, SZT2, TBC1D32, TBCE, TCTN1, TCTN2, TCTN3, TEKT3, TMEM106B,
TMEM216, TMEM67, TNN, TOP2B, TSKU, TTC21B, UBB, UGT8, ULK4, UNC119B, VAX2, WASF2, WDPCP, WEE1, WNT7B, WWTR1, ZNF335, ZSWIM6
